Structure: stomatodeum
Species: Mus musculus
Database: Alliance of Genome Resources curated wild-type expression
Identifier: EMAPA:16263
Parent terms: part of oral region
Child terms with annotated genes: stomatodeum ectoderm (131)
Aspect: anatomical structure

Genes expressed here (6):
- Cnbp (cellular nucleic acid binding protein): (TS16, RNA in situ) PMID:12706888
- Dmbx1 (diencephalon/mesencephalon homeobox 1): (TS13, RNA in situ) PMID:12175514
- Foxa2 (forkhead box A2): (TS13, RNA in situ) PMID:8187630
- Foxe1 (forkhead box E1): (TS14, RNA in situ) PMID:9214635; (TS17, RNA in situ) PMID:9214635
- Pitx1 (paired-like homeodomain transcription factor 1): (TS13, immunohistochemistry) PMID:12441290; (TS14, immunohistochemistry) PMID:12441290; 2 more
- Pitx2 (paired-like homeodomain transcription factor 2): (TS17, RNA in situ) PMID:9541211

Further genes annotated to more specific terms (128):
Wnt5a, Cdkn1c, Mmp9, Prkce, Mdk, Gtf2ird1, Jag1, Kirrel3, Dusp6, Gpc4, Hdac8, Rybp, Six1, Otx2, Cxcr4, Wnt7b, Wnt11, Vgll2, Nedd9, Id1, Gli1, Eya2, Scube3, Calb1, Fzd6,
Zfp24, Rara, Wnt16, Fgfr2, Id3, Six3, Plagl1, Mmab, Lhx3, Hes1, Fut4, Hmga1, Gpha2, Foxc2, Fzd5, Rdh1, Esrp1, Pclaf, Lama1, Bmpr1a, Prop1, Mir205hg, Ptprm, Spry4, Hs6st1,
Notch2, Dtna, Rspo4, En2, Tbx3, Dact1, Pax6, Meg3, Plagl2, Dag1, Magel2, Cdc45, Pknox2, Lamb1, Crabp2, Mmut, Dync1i2, Sp4, Zeb1, Atrx, Mmaa, Six2, Sox2, Isl1, Six6,
Rarb, Cga, Mki67, Hdac3, Col2a1, Igfbp5, Eda, Gli3, Id2, Rai1, Ccne1, Tead3, Bmp4, Barx2, App, Cdkn1a, Msx1, Lhx4, Tacc1, Gap43, Cyp11a1, Sned1, Rb1, Hesx1, Acvr1,
Bmp7, Casp3, Igf2, Necab2, Lef1, Gnao1, Lmo4, Ccnd2, Smad1, Rflnb, Gpr50, Rbp1, Hs6st2, Gli2, Ptch1, Eya1, Plag1, Rdh5, Shh, Aff1, Fn1, Pou3f4, Map3k5, Adamts9, Pdgfa,
Tle1, Ess2, Nnat
